Organism: Caenorhabditis elegans
Source: Alliance of Genome Resources disease annotations
Evidence codes: IEA electronic annotation

Associated genes (2):
- tdp-1 (Tar DNA-binding protein homolog 1): implicated via orthology, IEA based on TARDBP (Hsa), Tardbp (Mmu)
- pgrn-1 (Granulins domain-containing protein): implicated via orthology, IEA based on GRN (Hsa), Grn (Mmu) | marker via orthology, IEA based on GRN (Hsa)

Disease: frontotemporal dementia 2
A frontotemporal dementia characterized by variable phenotypic expression typically including social, behavioral, or language deterioration, rather than memory or motor deficits and the presence of TARDBP-positive inclusions that has material basis in mutation in the GRN gene on chromosome 17q21.31.
Identifier: DOID:0060672
Synonyms: frontotemporal dementia with TDP43 inclusions, GRN-related; frontotemporal lobar degeneration with ubiquitin positive inclusions; FTD2; FTD-GRN; FTD-PGRN; FTDU
Parent terms: is a autosomal dominant disease; is a autosomal recessive disease; is a frontotemporal dementia
